Transcription factor: ADNP2 (ADNP homeobox 2)
Species: Homo sapiens
Database: ChEA3 tissue library, heart
Content: genes co-expressed with the factor in samples of this tissue

Co-expressed genes (300):
TGS1, C17orf75, RAB11FIP4, WDR54, CXorf38, EPOR, ABCB10, UTP23, RRP1, IFT81, PRSS27, ZNF567, STEEP1, GNL3LP1, ZNF417, SPACA6, MTND5P29, RAC3, EXD3, CEP126, WDR83, ZNF282, TUBAP2, RHBDD1, MNDA,
COL9A1, MEMO1, MTND5P11, NAMPTP1, UBXN11, TUBG1, PLEKHG3, NRF1, LRRC37A3, ZNF891, PCLAF, PLEKHM3, HACD2, PSMC2, ELAVL1, PSMD11, ZNF160, EIF4G3, PPM1G, PTPN11, KCNJ5, WDR7, FZR1, FERMT3, ASPA,
NBPF9, PBRM1, RBM39, SAFB, KIF2A, SELENBP1, SMAD4, RNF14, PLEK, BIRC5, KIFAP3, ZKSCAN1, IRS2, BNIP2, TMT1A, SNAP23, HBG1, PCNP, KARS1, GADD45A, CHD1, CKAP2, SH3BP5, SRSF8, DAPK1,
JAM2, PTPRC, DHFR, GSE1, KCTD20, JCAD, P2RY1, PCSK6, RALGAPB, LRIG2, DSE, LRBA, NXN, SLC35E1, LETMD1, LITAF, SLC25A37, PRKAA1, MYBBP1A, MAP3K7CL, DOCK8, ISCU, UBAP2L, ZC3HAV1, RC3H2,
EDF1, DMTN, WLS, NPM1P25, ACOT11, DNMT1, AFG3L2, PPBP, PSMB1, PAQR5, CMPK1, KIFC3, CRTAP, MGA, ZEB2, PIK3C2A, MTCO3P12, NPEPPS, GFI1B, L2HGDH, FBXL5, USP47, KLLN, ATP6V0E1, ZC3H11A,
RPL19, MYLK, AAK1, PAPOLA, PPP1R9B, RNF213, NHERF1, ILF3, TLN1, RBM5, TGFB1, LASP1, RPL24, CTNNAL1, RPL6, B4GALT1, TXLNA, FRK, SEPTIN2, AFG2A, HIC2, ABL2, HJURP, GINS2, IGF2R,
GLRX5, GINS1, CCNA2, NCAPH, H2BC18, SKA3, MCM10, DBF4, CDCA4, SKP2, KIF4A, RFC5, FBXO5, SINHCAF, CDC6, MIS18A, ESPL1, CHEK1, FLVCR1, FANCD2, SET, KIF24, CDCA8, TTLL4, RPS3,
PAICS, CDC25A, ZNF695, PTMA, TMEM97, CDC25C, SOX11, MND1, MTF2, DTL, CCNB1, NAP1L1, AUNIP, MEX3A, NPM1, PPAT, TIMELESS, SRSF7, PAQR8, CDYL, CCNB2, KDM2B, PRR11, DLGAP5, MASTL,
SERINC5, RFC3, CENPU, RAN, TCERG1, GTSE1, CDCA7, BUB1B, EZH2, NSUN7, SLC25A13, HMGA2, HUNK, SMC3, MSH6, DEPDC1B, FANCI, RAD51, SACK1D, RRM2, CEP72, ZIK1, RFWD3, PLK4, ZMYND8,
ZNF195, TAC3, RBM12, ARHGAP19, CCNJ, PLPPR5, KIF20B, DNMT3A, ZBED4, EXO1, NETO2, CIT, NUP50, MCM6, TRIP13, CENPH, MYO19, CELF1, ZNF93, HASPIN, LYPD6, CKAP2L, KDM6A, SLC4A8, CSE1L,
TDRP, RAD51AP1, ZC4H2, STOX1, ABHD17B, NUP155, TIPIN, ZWILCH, SRSF12, KIF5C, KIF18A, UGT3A2, RMI2, LMNB1, HMGXB4, SALL4, CELSR3, IGDCC3, PRIM1, NDC1, UMPS, MSI1, SUV39H2, GLI3, SPAG5,
LEF1, CENPE, BORA, TESMIN, NEMP1, HMGB3, C3orf62, CCDC34, DDIAS, BTF3L4, ZWINT, CECR2, NET1, NUF2, ARHGAP11A, CTTNBP2, FIRRM, IGF2BP2, ADAT2, PIMREG, CCDC138, AFF2, MTPN, SKA1, INAVA
